Organism: Mus musculus
Source: RegNetwork

Targets (357):
4930523C07Rik, Abhd13, Abtb1, Actr3, Adgrg5, Adra1b, Aff1, Aff3, Aftph, Agap2, Agap3, Agps, Ahnak, Alkbh5, Amotl1, Amtn, Ankrd17, Ankzf1, Api5, Arhgap11a, Arhgap12, Arhgap24, Arhgef37, Arid1b, Armh3,
Arnt, Arpc5l, Aspa, Asph, Asxl1, Atf7ip, Atxn1, B3gat3, Bahcc1, Bambi, BC049762, BC067074, Bcl11b, Bcl6, Bcl7a, Bcl9, Blcap, Bmpr1b, Brd8, Brk1, Bsdc1, Cadm1, Capzb, Cartpt, Cask,
Cbl, Cbln3, Cbx1, Cbx4, Ccdc28a, Ccer1, Cd209e, Cd40lg, Cd55b, Cdc6, Cdkn2d, Cdo1, Celf6, Cep350, Cep57, Chd5, Cldn19, Cldn25, Clstn1, Cltb, Cmas, Cnot6, Cntn3, Col27a1, Crmp1,
Csnk1g3, Csnk2a1, Cxcl5, Dapk1, Dcun1d3, Dcx, Ddx3x, Dennd2d, Dennd5b, Deptor, Dlgap4, Dnajb9, Dnm3, Dpysl2, Dtna, Dusp10, Ebf2, Egflam, Egln2, Eif4g1, Elavl4, Epha4, Erc2, Eri3, Erich4,
Esrrg, Fam120a, Fbn1, Fbxo33, Fbxw14, Fbxw16, Fbxw22, Fez2, Fezf1, Fhod1, Fxr2, Gabrb2, Gas7, Gata3, Gdpd2, Gga1, Gigyf1, Glra2, Glrx3, Glud1, Gm7008, Gnl1, Gpc5, Grb2, Greb1l,
Grik2, H3f3b, Hecw2, Hey1, Hnf1b, Hnrnpdl, Hnrnpul2, Hoxa4, Hoxa5, Hpcal4, Hspa13, Hspa5, Ier2, Ikzf2, Impa2, Ino80d, Irf2bpl, Kcmf1, Kcna5, Kcnj4, Kcns2, Kdm5c, Kif21b, Klhl2, Krit1,
Larp4b, Lbh, Lhx2, Lrp2, Lsm2, Magee1, Maob, Map1a, Map3k12, Mapre1, Matr3, Mb21d2, Mcfd2, Mef2a, Mef2c, Metap1, Mindy2, Mpdu1, Mta2, Mtpn, Mypn, Myt1, Naa15, Ncan, Ncbp1,
Ncoa6, Negr1, Nfia, Nhsl1, Nog, Nol4, Nppa, Npy5r, Nr1d2, Nr4a1, Nrbf2, Nsd2, Nudt11, Nufip2, Oas1h, Ola1, Osm, Pakap, Pam, Pappa, Parp14, Parp16, Pcdh1, Pcdha1, Pcdha10,
Pcdha11, Pcdha12, Pcdha2, Pcdha3, Pcdha4, Pcdha5, Pcdha6, Pcdha7, Pcdha8, Pcdha9, Pcdhac1, Pcdhac2, Pcgf5, Pcm1, Pcsk2, Pde10a, Pde4dip, Pdrg1, Pea15a, Pex2, Phaf1, Phb1, Phf2, Phf21a, Phf6,
Phip, Phkb, Phox2b, Pias1, Pid1, Pkp2, Plaa, Plagl2, Plaur, Plch2, Plpp2, Plxnb2, Pnpla3, Pomgnt2, Ppp1r18, Ppp4r2, Prpf4b, Prr12, Prr7, Psd3, Ptbp2, Ptpn1, Ptpn9, Ptprj, Ptx3,
Qrfp, Qser1, Rab1, Rab38, Rab6b, Rabgap1, Rad54l2, Rai1, Rala, Rbfox3, Rbm33, Rbpms, Rcan3, Rgs2, Rgs3, Rhob, Rnf19b, Rnf214, Rnf38, Rora, Rpgr, Rprd1b, Rtl5, Rtn1, Rxrg,
Scyl2, Sema4f, Senp7, Serbp1, Serpinh1, Sesn3, Shb, Siah1a, Slc22a15, Slc23a2, Slc38a9, Slc39a10, Slc5a3, Slc6a15, Slc6a6, Slc8a1, Slf2, Slfn5, Slx4ip, Smad2, Smarcad1, Smarcd2, Snrk, Socs7, Spata2,
Spout1, Srgap3, Srsf4, Srsf9, St18, Stc2, Sugp2, Tardbp, Tasp1, Tceal8, Tcf7l1, Tent4b, Thrb, Thsd7b, Tmc7, Tmem87b, Tmem9b, Tmprss13, Tmub2, Tnfaip8l3, Tnrc6b, Tob2, Tpbg, Trak1, Trip12,
Trp53bp1, Trp53inp1, Trp53tg5, Ube2m, Ube2v2, Ubr3, Unc45b, Unk, Usf3, Usp19, Usp24, Vamp2, Vsx2, Washc3, Wipf2, Wwp2, Xpot, Zbtb18, Zc3h10, Zc3h7b, Zcchc24, Zdhhc5, Zfhx4, Zfp133-ps, Zfp367,
Zfp655, Zfp952, Zfx, Zmynd8, Znrf3, Zswim4, Zswim5

Regulator: mmu-miR-362-3p
